Organism: Homo sapiens
Source: Enrichr library Rare Diseases GeneRIF Gene Lists
Set type: genes associated with a disease
Resource: https://www.ncbi.nlm.nih.gov/gene/about-generif

Genes (40):
- ANGPT1 (angiopoietin 1)
- ANGPT2 (angiopoietin 2)
- CCL17 (C-C motif chemokine ligand 17)
- CTSK (cathepsin K)
- CXCL10 (C-X-C motif chemokine ligand 10)
- CXCR3 (C-X-C motif chemokine receptor 3)
- GLRX (glutaredoxin)
- GLRX2 (glutaredoxin 2)
- HLA-DPA1 (major histocompatibility complex, class II, DP alpha 1)
- HLA-DRB1 (major histocompatibility complex, class II, DR beta 1)
- HMOX1 (heme oxygenase 1)
- IFNG (interferon gamma)
- IL10 (interleukin 10)
- IL12A (interleukin 12A)
- IL17A (interleukin 17A)
- IL18 (interleukin 18)
- IL1A (interleukin 1 alpha)
- IL1R1 (interleukin 1 receptor type 1)
- IL1RN (interleukin 1 receptor antagonist)
- IL2 (interleukin 2)
- IL4 (interleukin 4)
- IL4R (interleukin 4 receptor)
- IL6 (interleukin 6)
- ITGAM (integrin subunit alpha M)
- ITGAX (integrin subunit alpha X)
- MMP9 (matrix metallopeptidase 9)
- MUC5B (mucin 5B, oligomeric mucus/gel-forming)
- MYD88 (MYD88 innate immune signal transduction adaptor)
- PDCD1 (programmed cell death 1)
- PSMB8 (proteasome 20S subunit beta 8)
- PSMB9 (proteasome 20S subunit beta 9)
- SPP1 (secreted phosphoprotein 1)
- TACR1 (tachykinin receptor 1)
- TACR2 (tachykinin receptor 2)
- TAP1 (transporter 1, ATP binding cassette subfamily B member)
- TERT (telomerase reverse transcriptase)
- TGFB1 (transforming growth factor beta 1)
- THY1 (Thy-1 cell surface antigen)
- TLR9 (toll like receptor 9)
- TNF (tumor necrosis factor)

Gene set: Alveolitis extrinsic allergic
